Organism: Homo sapiens
Source: Gene Ontology annotations
Aspect: molecular function
Evidence codes: IDA direct assay; IEA electronic annotation

Genes annotated directly (1):
- AADAC (arylacetamide deacetylase): enables, IDA (has input melatonin; has output CHEBI:166874; has output N-acetylserotonin; has output serotonin(1+); has input N-acetyltryptamine) PMID:37002641; IEA

GO term: arylalkyl acylamidase activity
Catalysis of the reaction: H2O + N-acetylarylalkylamine = acetate + arylalkylamine.
Identifier: GO:0047416
Parent terms: is a hydrolase activity, acting on carbon-nitrogen (but not peptide) bonds, in linear amides
